# MYT1L (myelin transcription factor 1 like)

Organism: Homo sapiens
Source: ChEA3 tissue library, prostate
Content: genes co-expressed with the factor in samples of this tissue

Co-expressed genes (300):
ATP1A4, GNRHR2, AP006285.1, AP006285.2, RP11-153I24.5, RP11-111M22.2, FCAR, AC131263.1, IDO2, CFAP221, GLRA3, RP11-77H9.1, LY9, HYAL4, ACBD7, RP11-74M13.4, AC110926.4, KLHL33, MYO15A, MORN3, RP5-1000K24.2, TNR, PPP5D1P, AL354828.2, LRMDA,
CTB-134H23.3, CA5A, SAG, RBM22P2, NLRP12, AL691477.1, CFAP97D1, ZC3H12D, KIAA2012, RP11-153M7.3, NANOG, SVOP, CCDC90B, LRRTM4, ZBTB8B, RP11-346I3.2, EYS, ABHD12B, LRRC74B, CACNG8, TRIM73, SLC9A4, TSPAN10, ARHGAP22, SLC24A4,
AC008565.1, C5AR2, RP11-124D2.7, PABIR3, CCDC81, CCDC30, DRC8, TOGARAM2, RPS6KA5, TMEM213, EPPIN, USHBP1, STRC, MGAT4C, C4orf36, ATP10B, IGHVII-30-43, RP11-58E21.1, PRDM7, PTGES3L, RP11-229P13.2, SLC7A14, WDR31, P2RX5-TAX1BP3, MEFV,
DCDC1, REDIC1, CTD-3006G17.2, PAAF1, CDH8, SLC4A8, HHLA2, RP11-526A4.1, ZNF713, SLC14A2, MCF2L2, TESPA1, LIN28A, CCR4, LRRC57, RDH16, ZNF490, LRRC2, NUGGC, IYD, ADAMTSL3, PCDHA4, RP11-286N22.8, CYP3A43, CHRNA7,
RABGAP1L, KCNV1, PGM5P2, XKR4, ASB4, TSLIG3C, KIAA1328, MAB21L3, RP11-307A17.2, CCDC150, CATSPERG, TMEM236, OR7A17, IL12RB1, GYG2P1, IGSF1, DAND5, ZNF774, AC073065.3, LRRD1, TMEM105, TCEANC2, ELOCP33, OR7E94P, CTC-281F24.3,
LDHAL6CP, HNRNPA1P40, AC005086.2, TMEM182, EFCAB3, FAM228B, CYB5R5, ODF2L, CACNA1A, ZNF101, ZNF556, LCTL, ZNF670-ZNF695, C4BPB, ZC3H11D, SYCP1, TMEM78, LPAL2, GSG1, RGR, SHISA9, TCF23, WHAMMP3, NECTIN4-AS1, ZNF225,
RP5-1198O20.5, WFDC11, RNF125, CTD-2311M21.2, SPN, OR4A14P, CUBN, KIF6, WHAMMP2, GADL1, AL353898.1, PEAK1, PARP15, XKR9, RP1-76C18.1, NIBAN3, AC073657.1, AP002962.1, OLA1P3, SPINK9, CRX, HCAR1, CSMD3, GLIPR1L2, RP11-536C10.3,
SLC52A1, RILPL2, ALG11, AC009299.4, ITK, HTN1, CTCFL, AC004824.1, AC004824.2, TRPM6, CA14, RP11-10O17.1, OLAH, CDC20B, RP11-339B9.1, SLFN12L, GOLGA6L22, CYSLTR1, PGA3, SLC35E3, ASB3, CHST6, CEP112, CNDP1, CD226,
TMEM266, SFI1, GABPB2, KIR3DX1, GRM6, OPRM1, TAF8, ZNF665, VWC2, KIF19, IGHVII-20-3, ZNF554, RP11-47I22.4, AL023806.1, RP11-402K9.1, IL40, REXO1L1P, TMC2, DNAH3, SPEF2, CAPS2, RP11-484L7.1, SULT1B1, NME7, CYP27C1,
NOS2P3, CASP16P, MC2R, TMEM52B, AL049794.1, MYLK3, CCDC122, PPIAL4G, HINFP, RASL10B, TMPRSS11BNL, LINC02898, RHD, ZNF383, PDE4DIP, PCDHB1, AC007347.1, FCRL5, LAIR1, TMEM45A, UGGT2, CTC-539A10.7, SLC1A6, BCO2, NPAP1P3,
TBC1D8B, KCNE4, MTO1, ZNF382, FGF5, ZNF19, STK33, TRIM72, KCNE1, MTCO3P39, RGMA, ROCK1P1, TTC7B, DAPK2, KLRD1, IZUMO2, RP3-499B10.3, RP11-586D19.1, TIPE1, MED9, EGFEM1P, C12orf76, AC008132.13, RNFT2, RP11-308D16.2,
ZNF850, CSTPP1, NR5A2, CPT1C, CD300LG, MIPOL1, DPY19L2P2, NOS1, ASB18, FLJ42102, IGFL4, ATCAY, FAM221A, ABCC13, TCAF2, SRD5A1, ZNF519, POLN, HELB, SEC14L3, ZNF716, TRIM22, SHE, KLHL6, RASGRP3
